Organism: Homo sapiens
Source: DisGeNET, all sources
Class: Disease or Syndrome

Score 0.3 or more (1):
- GPX4 (glutathione peroxidase 4)

Score below 0.1, mostly text-mined (5):
- AGRP (agouti related neuropeptide)
- BMAL1 (basic helix-loop-helix ARNT like 1)
- RPS19 (ribosomal protein S19)
- ARTN (artemin)
- PSD4 (pleckstrin and Sec7 domain containing 4)

Disease: Spondylometaphyseal dysplasia, Sedaghatian type
UMLS: C1855229
